rhombomere formation (GO:0021594)
Danio rerio, FishEnrichr library GO Biological Process GeneRIF

Set type: genes linked to the term through PubMed papers that mention both

Genes (11):
- gas7a (growth arrest specific 7a)
- gbx1 (gastrulation brain homeobox 1)
- gbx2 (gastrulation brain homeobox 2)
- hoxb1a (homeobox B1a)
- hoxb1b (homeobox B1b)
- klf8 (KLF transcription factor 8)
- met (MET proto-oncogene, receptor tyrosine kinase)
- rest (RE1-silencing transcription factor)
- sema4d (sema domain, immunoglobulin domain (Ig), transmembrane domain (TM) and short cytoplasmic domain, (semaphorin) 4D)
- tp53 (tumor protein p53)
- vangl2 (VANGL planar cell polarity protein 2)
